Organism: Homo sapiens
Source: Enrichr library Rummagene kinases
Set type: gene sets mined from supplementary tables of open-access papers
Resource: https://rummagene.com/

Genes (22):
- FOS (Fos proto-oncogene, AP-1 transcription factor subunit)
- GZMA (granzyme A)
- HTATIP2 (HIV-1 Tat interactive protein 2)
- IFNA1 (interferon alpha 1)
- IFNA10 (interferon alpha 10)
- IFNA13 (interferon alpha 13)
- IFNA14 (interferon alpha 14)
- IFNA16 (interferon alpha 16)
- IFNA17 (interferon alpha 17)
- IFNA2 (interferon alpha 2)
- IFNA21 (interferon alpha 21)
- IFNA4 (interferon alpha 4)
- IFNA5 (interferon alpha 5)
- IFNA6 (interferon alpha 6)
- IFNA7 (interferon alpha 7)
- IFNA8 (interferon alpha 8)
- IFNB1 (interferon beta 1)
- IGF1 (insulin like growth factor 1)
- ITGA1 (integrin subunit alpha 1)
- ITGA2 (integrin subunit alpha 2)
- ITGA3 (integrin subunit alpha 3)
- ITGA4 (integrin subunit alpha 4)

Gene set: PMC6352339-12858 2019 105 MOESM1 ESM.docx-0-FGFR2 FGFR2
Study: PMC6352339
